microRNA set: axonal fasciculation (GO:0007413)
Species: Homo sapiens
Database: miEAA, GO Annotations indirect mature

microRNAs (182):
hsa-miR-6077, hsa-miR-424-5p, hsa-miR-548c-3p, hsa-miR-8077, hsa-miR-4330, hsa-miR-4443, hsa-miR-210-3p, hsa-miR-132-3p, hsa-miR-4714-3p, hsa-miR-6786-3p, hsa-miR-6838-5p, hsa-miR-5586-3p, hsa-miR-129-1-3p, hsa-miR-1249-5p, hsa-miR-6893-5p, hsa-miR-185-5p, hsa-miR-6754-5p, hsa-miR-101-3p, hsa-miR-4325, hsa-miR-6779-5p, hsa-miR-6880-5p, hsa-miR-3148, hsa-miR-548ac, hsa-miR-4701-3p, hsa-miR-195-5p,
hsa-miR-198, hsa-miR-34a-5p, hsa-miR-4496, hsa-miR-6836-5p, hsa-miR-338-5p, hsa-miR-5587-5p, hsa-miR-4643, hsa-miR-6763-3p, hsa-miR-6799-5p, hsa-miR-9500, hsa-miR-4772-3p, hsa-miR-320a-3p, hsa-miR-6774-3p, hsa-miR-4426, hsa-miR-1233-5p, hsa-miR-17-5p, hsa-miR-376c-3p, hsa-miR-6787-3p, hsa-miR-4779, hsa-miR-20b-5p, hsa-miR-16-5p, hsa-miR-574-5p, hsa-miR-30b-3p, hsa-miR-129-2-3p, hsa-miR-873-3p,
hsa-miR-6776-5p, hsa-miR-3612, hsa-miR-1262, hsa-miR-6749-3p, hsa-miR-6808-5p, hsa-miR-1207-5p, hsa-miR-4736, hsa-miR-496, hsa-miR-3665, hsa-miR-181b-5p, hsa-miR-6511b-5p, hsa-miR-6736-5p, hsa-miR-3611, hsa-miR-32-5p, hsa-miR-4524a-3p, hsa-miR-25-3p, hsa-miR-148b-3p, hsa-miR-3689b-3p, hsa-miR-330-5p, hsa-miR-548bb-3p, hsa-miR-100-3p, hsa-miR-6814-5p, hsa-miR-940, hsa-miR-4524b-5p, hsa-miR-4722-5p,
hsa-miR-6780a-5p, hsa-miR-5091, hsa-miR-7150, hsa-miR-4713-5p, hsa-miR-532-3p, hsa-miR-133b, hsa-miR-144-3p, hsa-miR-4504, hsa-miR-6722-3p, hsa-miR-92b-3p, hsa-miR-4647, hsa-miR-519d-3p, hsa-miR-6818-5p, hsa-miR-1827, hsa-miR-33a-5p, hsa-miR-367-3p, hsa-miR-548h-3p, hsa-miR-6768-3p, hsa-miR-20a-5p, hsa-miR-5587-3p, hsa-miR-6736-3p, hsa-miR-5010-3p, hsa-miR-186-5p, hsa-miR-3191-5p, hsa-miR-1909-3p,
hsa-miR-92a-3p, hsa-miR-6778-5p, hsa-miR-6867-5p, hsa-miR-218-5p, hsa-miR-548t-3p, hsa-miR-8485, hsa-miR-6797-5p, hsa-miR-93-5p, hsa-miR-326, hsa-miR-548ap-3p, hsa-miR-30c-5p, hsa-miR-216a-5p, hsa-miR-605-5p, hsa-miR-183-5p, hsa-miR-4270, hsa-miR-6764-3p, hsa-miR-342-3p, hsa-miR-5196-3p, hsa-miR-15a-5p, hsa-miR-548v, hsa-miR-363-3p, hsa-miR-6824-3p, hsa-miR-765, hsa-miR-150-5p, hsa-miR-548d-3p,
hsa-miR-21-5p, hsa-miR-4645-3p, hsa-miR-3689a-3p, hsa-miR-6890-3p, hsa-miR-548aa, hsa-miR-4670-3p, hsa-miR-3185, hsa-miR-7847-3p, hsa-miR-4441, hsa-miR-518c-5p, hsa-miR-149-3p, hsa-miR-2113, hsa-miR-5193, hsa-miR-4282, hsa-miR-6785-5p, hsa-miR-377-3p, hsa-miR-6132, hsa-miR-106b-5p, hsa-miR-497-5p, hsa-miR-660-3p, hsa-miR-6864-3p, hsa-miR-708-5p, hsa-miR-548z, hsa-miR-3672, hsa-miR-196b-5p,
hsa-miR-4728-5p, hsa-miR-650, hsa-miR-4707-5p, hsa-miR-133a-3p, hsa-miR-603, hsa-miR-26b-5p, hsa-miR-4695-3p, hsa-miR-296-3p, hsa-miR-7703, hsa-miR-1304-3p, hsa-miR-147a, hsa-miR-6742-3p, hsa-miR-6827-3p, hsa-miR-646, hsa-miR-661, hsa-miR-6501-3p, hsa-miR-128-3p, hsa-miR-4524a-5p, hsa-miR-1273h-5p, hsa-miR-340-3p, hsa-miR-4662b, hsa-miR-4709-3p, hsa-miR-15b-5p, hsa-miR-7106-5p, hsa-miR-6883-5p,
hsa-miR-503-5p, hsa-miR-6507-5p, hsa-miR-4768-3p, hsa-miR-3689c, hsa-miR-1272, hsa-miR-6811-5p, hsa-miR-2116-3p
